# PMC3412851-pone.0042377.s001.xls-120T Vs 120N down-Unnamed 22

Organism: Homo sapiens
Source: Enrichr library Rummagene signatures
Set type: gene sets mined from supplementary tables of open-access papers
Resource: https://rummagene.com/

Labelled down (646):
A1BG, A1CF, ABCA1, ABCC5, ABHD14A, ABHD14B, ABHD16A, ABHD17B, ABI2, ABO, ACSM5, ACSS1, ADAM19, ADAMTS9, ADCY10, ADCY5, ADGRL3, ADGRV1, ADORA2A, ADRM1, AGAP1, AGBL4, AIFM1, AK4, AK4P3,
AKT2, ALDH1A3, ALDH7A1, ALG1, ALG13, ALG1L2, ALG3, ALKAL2, ALOX12B, ALPL, ANXA8, ANXA8L1, AP3B2, API5, APOE, ARHGAP11A, ARHGAP44, ARHGAP5, ARHGDIG, ARHGEF33, ARHGEF7, ARID1A, ARIH2, ARMCX5-GPRASP2, ASH1L,
ASTN2, ATG13, ATP1A1, ATP6AP1, ATR, B4GALT4, BABAM2, BCAR3, BCL2L11, BDNF, BICRA, BIRC6, BLOC1S3, BLTP2, BORCS8, BORCS8-MEF2B, BPHL, CACNA1G, CAMTA1, CAMTA2, CAPN7, CASK, CASTOR2, CASTOR3P, CASZ1,
CATIP, CBR3, CCDC106, CCDC107, CCDC134, CCL15, CCL23, CCND1, CCT5, CD2BP2, CD79A, CDC50A, CDH4, CDK11A, CDK11B, CDPF1, CDYL, CEBPZ, CEL, CENPM, CEP170, CFAP100, CFAP44, CFLAR, CHODL,
CLCA4, CLDN11, CLMN, CNN2, CNOT1, CNOT2, CNOT4, COL25A1, COPG2, COPS7B, COPS8, CPEB1, CRAT, CRNN, CTAGE1, CTAGE15, CTAGE4, CTAGE6, CTAGE8, CTAGE9, CTDP1, CTIF, CYP1B1, CYP21A1P, CYP21A2,
DBH, DCAF11, DCAF6, DCAF8, DCST1, DENND1A, DEXI, DGAT2, DHFR, DHFR2, DHRS4, DHRS4L1, DHRS4L2, DLC1, DNM3, DOP1B, DPP4, DUSP6, DXO, DYNLL1, ECE2, ECHDC1, EFCAB3, EGFLAM, EHBP1,
EIF1AX, EIF1AY, ELOA, EMX2, EOLA1, EOLA2, EPB41L4A, EPHB1, EPSTI1, ERBIN, ERC2, ERI3, EXOC3L4, EXOSC7, EXPH5, EXT1, EYA4, FAM114A1, FAM151B, FAM20A, FAM25A, FAM25C, FAM25G, FAM47E, FAM47E-STBD1,
FAM53B, FANK1, FBLN2, FBXL13, FBXW2, FDFT1, FEM1A, FERD3L, FETUB, FEZ1, FGD5, FGD6, FHIP1A, FIBCD1, FKBP1A, FKBP1C, FRMD4A, FZD4, G0S2, GALNT15, GALNT9, GAS6, GBP5, GCFC2, GCLC,
GFPT1, GIGYF1, GLIS3, GLYCTK, GNAS, GPC5, GPR132, GPRASP2, GPRIN2, GRID1, GRIN1, GRIP1, GSTM3, GTSE1, H2AZ2, HAPLN4, HARBI1, HDAC7, HDHD5, HEXIM1, HHIP, HIC1, HIRA, HLCS, HOXA1,
HOXA11, HOXA7, HOXB13, HOXB3, HOXC4, HOXC6, HOXC9, HOXD10, HOXD13, HOXD8, HOXD9, HRG, HSD11B1, HSD17B14, HSDL1, IFITM2, IFITM3, IFNG, IGF2BP3, IL17RB, INO80D, INTS6, IQCH, IQSEC2, IQSEC3,
ISM1, JAK1, JDP2, JMJD1C, KANK1, KBTBD4, KCNIP2, KCNJ10, KCNMA1, KDM4A, KIAA0825, KIAA1671, KIF9, KLHDC9, KLHL23, KLHL6, KMT2A, KMT2C, KTI12, KTN1, LAIR1, LAIR2, LBX2, LCMT1, LDB2,
LDLRAD4, LEF1, LHFPL3, LHX8, LIN7C, LPP, LRBA, LRP8, LRRC52, LRRC8B, LRRC8C, LSS, LYG1, LZTS2, MAGI1, MAGI2, MAGI3, MAL, MAN2C1, MAP3K1, MAPKAP1, MAST2, MATN1, MCF2L, MDM2,
MECOM, MEF2B, MEI1, MELTF, MGA, MIA2, MIEN1, MINDY4, MLLT3, MMP23B, MMP25, MMS22L, MOGAT1, MORF4L2, MOV10, MPC2, MRC2, MRPL19, MRPL48, MRPS30, MSC, MSH3, MTHFD1, MTHFD2, MYCBP,
MYCL, MYCLP1, MYLK, NAALADL2, NAT8, NAT8B, NAV1, NCBP2, NCBP2L, NCR1, NEBL, NEDD4L, NES, NKX2-1, NLRP9, NMRK1, NODAL, NOX4, NR1D1, NR2C2, NR2F2, NR3C1, NR4A1, NR6A1, NRDC,
NREP, NRP1, NT5C, NT5DC2, NUDT15, NUDT16, NUMA1, NXF2, NXF2B, OIP5, OPCML, OPHN1, OSTF1, PAK1IP1, PAN3, PAPPA, PARD3B, PARD6G, PAX2, PBX3, PCBD2, PCDH17, PCDHB14, PCGF1, PCSK7,
PCYT1B, PDE1C, PDE4D, PDE6B, PDIA2, PDIK1L, PDLIM2, PDP2, PDPK1, PDPK2P, PDZD7, PEA15, PGM5, PHC3, PHF1, PHYHIPL, PKD1L3, PLCE1, PLEK, PLEKHA4, PLPP3, PLXNA4, POLA1, POMT1, POP4,
POU5F1, POU5F1B, PPARA, PPARD, PPP1R13B, PPP1R15B, PPP1R9A, PPP2R2D, PPP5C, PRDM2, PRKAB2, PRKCE, PRKCQ, PRKX, PRKY, PRPF31, PRR29, PRRC2B, PRRC2C, PSD4, PTGER3, PTGES2, PTK7, PTN, PTP4A2,
PTPN21, PTPRG, PTPRN2, PUDP, PUF60, QSOX1, QTMAN, RAB5A, RABL3, RAD51, RAE1, RAI2, RALGAPA1, RANBP2, RAPGEF3, RARA, RARRES1, RARS2, RBBP4, RBKS, RBM33, REV3L, RFX3, RFX5, RFXANK,
RGL2, RHBDL2, RHCE, RHD, RIMKLB, RIPPLY2, RNF185, RNF186, RNF207, RNFT1, RRAGC, RREB1, RSBN1L, RUNX1T1, SAPCD1, SAT2, SCARB2, SCARF1, SCCPDH, SDCBP2, SDK2, SEC24D, SEMA5A, SEMA6A, SEMA6D,
SERHL, SERHL2, SERPINB9, SESN1, SETD2, SEZ6L, SF1, SFI1, SFPQ, SH3BP5, SH3TC2, SHBG, SHFL, SHROOM1, SIN3A, SIX3, SLC13A2, SLC16A1, SLC1A7, SLC24A2, SLC25A21, SLC25A25, SLC38A10, SLC41A1, SLC44A3,
SLC48A1, SLC4A3, SLCO4A1, SLIT3, SMARCA5, SMIM14, SMPD1, SNAP47, SNRPB2, SNX14, SOD1, SOX8, SPATA6, SPNS3, SPTLC1, SREBF2, ST3GAL3, ST6GALNAC2, ST7, STAG1, STAG2, STARD4, STAU2, STON2, STX17,
SUCLA2, SVIL, SYN2, SYNC, SYNPO2, SYT15, SYT15B, TAL1, TANC1, TANGO2, TAX1BP1, TBR1, TCF21, TECPR2, TFE3, THRA, TIAM1, TLR4, TLR6, TMEM131, TMEM150A, TMEM18, TMEM254, TMEM47, TMEM67,
TMPRSS3, TMPRSS4, TNFRSF13C, TNXA, TNXB, TOMM20L, TONSL, TP73, TPM4, TRAF3IP2, TRAF3IP3, TRAP1, TRHDE, TRIM3, TRIM34, TRIM54, TRIM6, TRIP11, TRPA1, TSC1, TSC22D2, TSHZ2, TSSK4, TTN, TXLNB,
TXNDC12, UBAC2, UBE2L3, UBE2L5, UBE2Q1, UBFD1, UBXN6, UGDH, UGGT1, UGT1A10, UGT1A3, UGT1A4, UGT1A5, UGT1A6, UGT1A7, UGT1A8, UGT1A9, UNC45A, UNC5C, UNK, USH2A, USP54, VDR, VPS13A, VTI1B,
VWA5B2, WAC, WASH2P, WASH3P, WASH4P, WASH6P, WASHC1, WBP2NL, WDFY2, WDR11, WDR24, WDR90, WDTC1, WFIKKN2, WHR1, WLS, WNK3, WT1, XKR6, XRRA1, ZBTB16, ZBTB17, ZBTB46, ZCCHC7, ZDHHC3,
ZDHHC4, ZEB2, ZFHX2, ZFP91, ZFPM2, ZFR2, ZMPSTE24, ZMYM6, ZNF266, ZNF287, ZNF335, ZNF473, ZNF518A, ZNF521, ZNF561, ZNF562, ZNF608, ZNF667, ZNF710, ZSCAN2, ZSWIM8

Study: PMC3412851
